cardiac muscle tissue growth involved in heart morphogenesis (GO:0003245)
Homo sapiens, miEAA, GO Annotations mature

microRNAs (1):
- hsa-miR-195-5p
